Structure: cecum mesenchyme
Species: Mus musculus
Database: Alliance of Genome Resources curated wild-type expression
Identifier: EMAPA:38292
Parent terms: part of midgut mesenchyme; part of cecum
Aspect: anatomical structure

Genes expressed here (4):
- Bmp4 (bone morphogenetic protein 4): (TS21, RNA in situ) PMID:16308329; (TS20, RNA in situ) PMID:16308329
- Fgf10 (fibroblast growth factor 10): (TS19, RNA in situ) PMID:16308329; (TS20, RNA in situ) PMID:16308329
- Fgfr1 (fibroblast growth factor receptor 1): (TS20, immunohistochemistry) PMID:16308329
- Fgfr2 (fibroblast growth factor receptor 2): (TS20, immunohistochemistry) PMID:16308329
